Organism: Xenopus tropicalis
Source: Gene Ontology annotations
Aspect: biological process
Evidence codes: IBA biological aspect of ancestor; IEA electronic annotation; IMP mutant phenotype; ISS sequence or structural similarity

Genes annotated directly (2):
- phactr4 (phosphatase and actin regulator 4): acts upstream of or within, IEA | involved in, IBA
- hmgn1 (high mobility group nucleosome binding domain 1): acts upstream of or within, IMP PMID:34478234 | involved in, IMP PMID:34478234

Genes annotated directly: acts upstream of or within, ISS (4):
elp3, foxd1, tes, wnt11

Genes annotated directly: acts upstream of or within, IEA (4):
- snai1 (snail family zinc finger 1)
- pwwp2b (PWWP domain containing 2B)
- snai2 (snail family transcriptional repressor 2)
- pwwp2a (PWWP domain containing 2A)

Genes annotated directly: involved in, IBA (20):
sema3b, sema7a, sox10, sema5b, sema4a, sema3fl, sema3d, sema4c, sema4d, sema6b, sema4b, coro1c, sema3a, sema6a, sema3f, nrp1, sema3e, sema6d, sema6c, sema3c

GO term: neural crest cell migration
The characteristic movement of cells from the dorsal ridge of the neural tube to a variety of locations in a vertebrate embryo.
Identifier: GO:0001755
Parent terms: is a mesenchymal cell migration; part of neural crest cell development
